Organism: Homo sapiens
Source: CellMarker 2.0
Tissue: Colon
Condition: normal

Marker genes (1):
- S100A8 (S100 calcium binding protein A8): experiment (PMID 35139155)

Cell type: Monocyte, Colon
Cell Ontology: CL:0000576
Papers: Single-cell transcriptomic analysis of human colonic macrophages reveals niche-specific subsets. The Journal of experimental medicine 2022 (PMID 35139155)
